PFOCR Pathways 2023
Organism: Homo sapiens
Source: Enrichr
Each entry lists genes read from a pathway figure of a published paper.

## PMC2683622 F9
Genes: MYD88, PKD1, TRAF6, IRAK1, TRAF3, IRAK4

## PMC2684021 F1
Genes: MYD88, IL10, IL6, APC, SYK, CARD9, TNF, IL2

## PMC6813799 F1
Genes: VMAC, PLTP, CETP, ABCB11, ABCG1, LCAT, LDLR

## PMC2684849 F3
Genes: TBP, TXN, BRF2, DSE, BDP1

## PMC2685877 F1
Genes: C5, CD40, CD4, TH, APC, CD28, TCN1, C3

## PMC2685917 F9
Genes: AR, BAD, BAX, IGF1, EGFR, IGF1R

## PMC3133356 F7
Genes: SSB, ATM, BRCA1, RNF8, BMI1, ATR

## PMC2686461 F1
Genes: LYN, BCR, CSK, PAG1, CD22

## PMC2686679 F12
Genes: EGR1, EGF, REST, SRF, ELK1

## PMC2688381 F4
Genes: STARD4, EBP, ALDOC, ACSS2, FADS2, ACACA

## PMC4369723 F5
Genes: EGF, SP1, STAT1, STAT3, APOA1, TGFA, GRB2, EGFR

## PMC4553756 F3
Genes: OAT, ARG1, PYCR1, ALDH18A1, ASL, OTC, SLC25A15

## PMC2690004 F3
Genes: FES, APC, MET, TYR, PTS

## PMC2690586 F1
Genes: CDK6, CDK4, CDK2, ATM, CDK1, ATR

## PMC2691779 F1
Genes: DIABLO, XIAP, ATM, FADD, BID

## PMC2692221 F1
Genes: PCNA, POLB, MPG, OGG1, GRP, XRCC1

## PMC2692400 F1
Genes: TG, ELF3, IRS1, RHEB, TSC1

## PMC2693384 F2
Genes: PAK1, APC, CAD, RAC1, GIT2

## PMC5478005 F1
Genes: GSK3B, APC, TEF, LRP6, LRP5

## PMC2694962 F1
Genes: MTRR, BHMT, RFC1, MTHFR, MTR

## PMC2695499 F10
Genes: STAT3, OSM, IL6ST, TYK2, OSMR, JAK1, JAK2

## PMC2695822 F10
Genes: MTCH2, PALLD, TP53, NTS, WARS1, GH1

## PMC4878851 F5
Genes: CAV3, NEDD4, SCN5A, TBX5, FOXO1

## PMC2696318 F4
Genes: SRC, BAD, BAX, ATM, GRB2, HBEGF, ATR, MDM2

## PMC2696318 F5
Genes: DUSP5, CDK2, CDK1, PTEN, HBEGF, ATR, MDM2

## PMC2696318 F6
Genes: CDK6, CDK4, CDK2, CDK1, PTEN, MDM2

## PMC6351542 F5
Genes: ITPKC, RYR3, WNT11, RYR1, GNAQ, ITPR2, FZD10

## PMC2696328 F5
Genes: GREM1, FSHR, SF1, IGF1R, CYP19A1

## PMC2696359 F1
Genes: CDC37, TRADD, TRAF1, TNF, TRAF2, MALT1

## PMC2696814 F1
Genes: UVRAG, ATG3, ATG10, AMBRA1, ATG7, ATG5, ATG13, ATG12

## PMC2697617 F1
Genes: EGF, ADAM17, IRS1, AKT1, GRB2, MTOR, EGFR

## PMC2697619 F5
Genes: TEC, SYK, LBP, CD14, TLR4, CDC42

## PMC2698322 F3
Genes: RHEB, MLST8, PTEN, TSC2, TSC1, RICTOR, PDK1, MTOR

## PMC26984 F1
Genes: EGF, CDK6, CDK4, PI3, EGFR

## PMC2698645 F1
Genes: MAP4K3, EEF2K, RHEB, RPS6, PAM, TSC2, TSC1, EEF2

## PMC2698645 F2
Genes: EEF2K, RHEB, RPS6, TSC2, TSC1, EEF2, MTOR

## PMC270001 F2
Genes: CDK6, XIAP, CDK4, FAS, BAX, MDM2

## PMC7504726 F2
Genes: MAF, EGR1, CAT, MAK, BAX

## PMC2700213 F1
Genes: ATRN, A, POMC, SLC24A5, TYRP1, ASIP, TYR

## PMC2702150 F3
Genes: OAT, CD4, TH, NOS2, PLG, MMP9, CD36, IL13RA1

